Organism: Rattus norvegicus
Source: Rat Genome Database disease ontology annotations
Evidence codes: ISS sequence or structural similarity

Genes annotated directly (1):
- Prkar1a (protein kinase cAMP-dependent type I regulatory subunit alpha): ISS from MouseDO

Further genes annotated to more specific terms (4):
Prkaca, Pde8b, Gnas, Pde11a

Disease: primary pigmented nodular adrenocortical disease
An adrenal cortex disease characterized by small to normal sized adrenal glands containing multiple small cortical pigmented nodules.
Identifier: DOID:0060280
Synonyms: PPNAD
Parent terms: is a adrenal cortex disease
Child terms with annotated genes: primary pigmented nodular adrenocortical disease 1 (2); primary pigmented nodular adrenocortical disease 2 (1); primary pigmented nodular adrenocortical disease 3 (1); primary pigmented nodular adrenocortical disease 4 (1)
